decreased transcription from STREP promoter
Schizosaccharomyces pombe, PomBase single-locus phenotype annotations

A cellular process phenotype observed in the vegetative growth phase of the life cycle in which transcription from a promoter that contains one or more STREP motifs occurs to a lower extent than normal.

Identifier: FYPO:0007613
Synonyms: increased transcription from STREP promoter during vegetative growth
Parent terms: is a decreased transcription during vegetative growth

Genes whose perturbation gives this phenotype (1):
- cgs1 (cAMP-dependent protein kinase regulatory subunit Cgs1): cgs1delta (deletion, reporter gene assay) PMID:33400299
